Organism: Homo sapiens
Source: DisGeNET, curated associations
Class: Disease or Syndrome

Associated genes (17):
- NOS1 (nitric oxide synthase 1): score 0.50; CTD, PSYGENET; 1 papers
- BCL2 (BCL2 apoptosis regulator): score 0.31; PSYGENET; 2 papers
- PDGFRA (platelet derived growth factor receptor alpha): score 0.31; PSYGENET; 1 papers
- PIK3CA (phosphatidylinositol-4,5-bisphosphate 3-kinase catalytic subunit alpha): score 0.31; PSYGENET; 1 papers
- ANK3 (ankyrin 3): score 0.30; CTD; 1 papers
- CAT (catalase): score 0.30; CTD; 1 papers
- GABPA (GA binding protein transcription factor subunit alpha): score 0.30; PSYGENET; 1 papers
- OTX2 (orthodenticle homeobox 2): score 0.30; PSYGENET; 1 papers
- REST (RE1 silencing transcription factor): score 0.30; PSYGENET; 1 papers
- RPS6KA1 (ribosomal protein S6 kinase A1): score 0.30; CTD; 1 papers
- SRF (serum response factor): score 0.30; PSYGENET; 2 papers
- VIP (vasoactive intestinal peptide): score 0.30; PSYGENET; 1 papers
- CHL1 (cell adhesion molecule L1 like): score 0.30; PSYGENET; 1 papers
- ADNP (activity dependent neuroprotector homeobox): score 0.30; PSYGENET; 1 papers
- BPIFA1 (BPI fold containing family A member 1): score 0.30; CTD; 1 papers
- ERCC6L (ERCC excision repair 6 like DNA helicase): score 0.30; PSYGENET; 1 papers
- SLITRK2 (SLIT and NTRK like family member 2): score 0.30; PSYGENET; 1 papers

Disease: Fetal Alcohol Syndrome
UMLS: C0015923
